P-type potassium transmembrane transporter activity
Saccharomyces cerevisiae S288C, Gene Ontology annotations

Enables the transfer of a solute or solutes from one side of a membrane to the other according to the reaction: ATP + H2O + K+(out) = ADP + phosphate + K+(in).

Identifier: GO:0008556
Synonyms: ATP-dependent potassium transmembrane transporter activity; K+-transporting ATPase activity; potassium transmembrane transporter activity, phosphorylative mechanism; potassium transporting ATPase activity; potassium-transporting ATPase activity; potassium-uptake-ATPase activity
Parent terms: is a potassium ion transmembrane transporter activity; is a P-type ion transporter activity; is a ATPase-coupled monoatomic cation transmembrane transporter activity
Aspect: molecular function
Evidence codes: IBA biological aspect of ancestor; IEA electronic annotation; IMP mutant phenotype

Genes annotated directly (3):
- ENA1 (Na(+)/Li(+)-exporting P-type ATPase ENA1): enables, IMP PMID:11932440; IBA; IEA
- ENA5 (putative Na(+)-exporting P-type ATPase ENA5): enables, IBA; IEA
- ENA2 (Na(+)-exporting P-type ATPase ENA2): enables, IMP PMID:11932440; IBA; IEA
